neuroblast fate determination
Drosophila melanogaster, Gene Ontology annotations

The cell fate determination process in which a cell becomes capable of differentiating autonomously into a neuroblast cell regardless of its environment; upon determination, the cell fate cannot be reversed. An example of this process is found in Mus musculus.

Identifier: GO:0007400
Synonyms: neuroblast cell fate determination; neuroblast identity determination
Parent terms: is a cell fate determination; part of neuroblast fate commitment
Aspect: biological process
Evidence codes: IDA direct assay; IEP expression pattern; IGI genetic interaction; IMP mutant phenotype; TAS traceable author statement

Genes annotated directly (27):
- kuz (kuzbanian): involved in, IDA PMID:19782677
- inv (invected): involved in, IGI with en, gsb PMID:9165116; IGI with en, gsb, ptc PMID:9165116
- ase (asense): involved in, IMP PMID:25501037
- l(1)sc (lethal of scute): involved in, TAS PMID:12593977; IMP PMID:18339672; IMP PMID:25501037
- spen (split ends): involved in, IMP PMID:10704397
- CycE (Cyclin E): involved in, IMP PMID:15580266
- N (Notch): involved in, IDA PMID:19782677; IGI with nerfin-1 PMID:28242614; IMP PMID:28306050
- mira (miranda): involved in, TAS PMID:15018932
- en (engrailed): involved in, IGI with gsb, inv PMID:9165116; IGI with gsb, inv, ptc PMID:9165116
- Dr (Drop): involved in, TAS PMID:12593977
- stau (staufen): involved in, TAS PMID:15018932
- amx (almondex): involved in, IMP PMID:14595834; IMP PMID:28306050
- brat (brain tumor): involved in, IMP PMID:24257623
- hb (hunchback): involved in, IEP PMID:11525736; IMP PMID:11525736; IMP PMID:11861485
- vnd (ventral nervous system defective): involved in, IMP PMID:8050360
- hkb (huckebein): involved in, TAS PMID:12593977
- Delta (delta): involved in, IMP PMID:28306050
- ind (intermediate neuroblasts defective): involved in, TAS PMID:12593977
- neur (neuralized): involved in, IMP PMID:28306050
- mam (mastermind): involved in, IMP PMID:28306050
- insc (inscuteable): involved in, IDA PMID:19782677
- run (runt): involved in, TAS PMID:12593977
- da (daughterless): involved in, IMP PMID:18339672
- sc (scute): involved in, TAS PMID:12593977; IMP PMID:18339672
- ac (achaete): involved in, TAS PMID:12593977
- abd-A (abdominal A): involved in, IMP PMID:15580266
- Kr (Kruppel): involved in, IEP PMID:11525736; IMP PMID:11525736
